BL2313 (MLLT3)
Homo sapiens, Harmonizome dataset NURSA Protein Complexes

Set type: protein complex
Association: protein-protein complex associations by identification of protein in complex recovered using IP-MS
Measurement: protein complex by immuno-precipitation followed by mass spectrometry

Genes (35):
- ACTB (actin beta)
- AFF1 (ALF transcription elongation factor 1)
- AFF4 (ALF transcription elongation factor 4)
- ASAP2 (ArfGAP with SH3 domain, ankyrin repeat and PH domain 2)
- CLASP2 (cytoplasmic linker associated protein 2)
- DCD (dermcidin)
- EEF1A1 (eukaryotic translation elongation factor 1 alpha 1)
- ELL2 (elongation factor for RNA polymerase II 2)
- H2AZ2 (H2A.Z variant histone 2)
- H2BC3 (H2B clustered histone 3)
- HSP90AB1 (heat shock protein 90 alpha family class B member 1)
- HSPA8 (heat shock protein family A (Hsp70) member 8)
- HSPB1 (heat shock protein family B (small) member 1)
- LDHA (lactate dehydrogenase A)
- MIF (macrophage migration inhibitory factor)
- MKI67 (marker of proliferation Ki-67)
- MLLT3 (MLLT3 super elongation complex subunit)
- NPM1 (nucleophosmin 1)
- NUCLEOLIN (nucleolin multifunctional protein)
- NUMA1 (nuclear mitotic apparatus protein 1)
- PCBP1 (poly(rC) binding protein 1)
- PRDX2 (peroxiredoxin 2)
- PRPF19 (pre-mRNA processing factor 19)
- RBBP4 (RB binding protein 4, chromatin remodeling factor)
- RBM25 (RNA binding motif protein 25)
- RPL8 (ribosomal protein L8)
- RPLP0 (ribosomal protein lateral stalk subunit P0)
- RUVBL1 (RuvB like AAA ATPase 1)
- RUVBL2 (RuvB like AAA ATPase 2)
- TOP2A (DNA topoisomerase II alpha)
- TOP2B (DNA topoisomerase II beta)
- TPI1 (triosephosphate isomerase 1)
- TUBA1C (tubulin alpha 1c)
- TUBB (tubulin beta class I)
- TUBB4B (tubulin beta 4B class IVb)
